# pigment accumulation

Organism: Caenorhabditis elegans
Source: Gene Ontology annotations
Aspect: biological process
Evidence codes: IGI genetic interaction; IMP mutant phenotype

The aggregation of coloring matter in a particular location in an organism, tissue or cell, occurring in response to some external stimulus.

Genes annotated directly (2):
- daf-14 (Smad-related protein daf-14): involved in, IGI with daf-8 PMID:10625546; IMP PMID:10625546
- daf-8 (Smad protein daf-8): involved in, IGI with daf-14 PMID:10625546

Identifier: GO:0043476
Synonyms: pigment accumulation in response to external stimulus
Parent terms: is a response to external stimulus; is a pigmentation
